# multivesicular body, internal vesicle

Organism: Mus musculus
Source: Gene Ontology annotations
Aspect: cellular component
Evidence codes: IDA direct assay; IEA electronic annotation; ISO sequence orthology; ISS sequence or structural similarity

A membrane-bounded vesicle wholly contained within a multivesicular body.

Genes annotated directly (6):
- Apoe (apolipoprotein E): located in, IEA; ISO
- Bloc1s6 (biogenesis of lysosomal organelles complex-1, subunit 6, pallidin): is active in, IDA PMID:23750231
- Cd63 (CD63 antigen): located in, ISS; IEA; ISO
- Laptm4b (lysosomal-associated protein transmembrane 4B): located in, ISS; ISO
- Lrrk2 (leucine-rich repeat kinase 2): located in, IEA; ISO
- Pmel (premelanosome protein): located in, ISS; IEA; ISO

Further genes annotated to more specific terms (1):
Egfr

Identifier: GO:0097487
Parent terms: is a endosomal intralumenal vesicle; part of multivesicular body
Child terms with annotated genes: multivesicular body, internal vesicle lumen (1)
